# CHRAC

Organism: Rattus norvegicus
Source: Gene Ontology annotations
Aspect: cellular component
Evidence codes: IBA biological aspect of ancestor; ISO sequence orthology

An ISWI complex that contains an ATPase subunit of the ISWI family (SNF2H in mammals, Isw2 in S. cerevisiae), an ACF1 homolog, and additional small histone fold subunits (generally two of these, but Xenopus has only one and some additional non-conserved subunits). CHRAC plays roles in the regulation of RNA polymerase II transcription and in DNA replication and repair.

Genes annotated directly (2):
- Pole3 (DNA polymerase epsilon 3, accessory subunit): part of, IBA
- Baz1a (bromodomain adjacent to zinc finger domain, 1A): part of, ISO

Identifier: GO:0008623
Synonyms: chromatin accessibility complex
Parent terms: is a ISWI-type complex
